CCDC32
Homo sapiens, miEAA, miRTarBase mature

microRNAs (7):
- hsa-miR-193b-3p
- hsa-miR-423-3p
- hsa-miR-1307-3p
- hsa-miR-375-3p
- hsa-miR-6867-5p
- hsa-miR-574-5p
- hsa-miR-24-3p
